Organism: Homo sapiens
Source: Enrichr library Rummagene signatures
Set type: gene sets mined from supplementary tables of open-access papers
Resource: https://rummagene.com/

Labelled down (41):
- CCNE1 (cyclin E1)
- H4C8 (H4 clustered histone 8)
- BLM (BLM RecQ like helicase)
- CDC45 (cell division cycle 45)
- H4C4 (H4 clustered histone 4)
- H4C13 (H4 clustered histone 13)
- MCM3 (minichromosome maintenance complex component 3)
- NUP155 (nucleoporin 155)
- H4C16 (H4 histone 16)
- H4C11 (H4 clustered histone 11)
- BRCA1 (BRCA1 DNA repair associated)
- CCNE2 (cyclin E2)
- H4C9 (H4 clustered histone 9)
- H4C1 (H4 clustered histone 1)
- RFC2 (replication factor C subunit 2)
- MSH2 (mutS homolog 2)
- RFC5 (replication factor C subunit 5)
- DCLRE1A (DNA cross-link repair 1A)
- PRIM1 (DNA primase subunit 1)
- H4C3 (H4 clustered histone 3)
- RAD1 (RAD1 checkpoint DNA exonuclease)
- MCM4 (minichromosome maintenance complex component 4)
- H4C5 (H4 clustered histone 5)
- CHAF1A (chromatin assembly factor 1 subunit A)
- H4C6 (H4 clustered histone 6)
- MCM5 (minichromosome maintenance complex component 5)
- USP1 (ubiquitin specific peptidase 1)
- H4C2 (H4 clustered histone 2)
- H4C14 (H4 clustered histone 14)
- CDC6 (cell division cycle 6)
- EXO1 (exonuclease 1)
- CDK2 (cyclin dependent kinase 2)
- RRM1 (ribonucleotide reductase catalytic subunit M1)
- H4C15 (H4 clustered histone 15)
- MSH6 (mutS homolog 6)
- PCNA (proliferating cell nuclear antigen)
- POLA2 (DNA polymerase alpha 2, accessory subunit)
- PBX3 (PBX homeobox 3)
- BARD1 (BRCA1 associated RING domain 1)
- POLD3 (DNA polymerase delta 3, accessory subunit)
- H4C12 (H4 clustered histone 12)

Set: PMC1866394-1471-2105-6-S4-S14-S1.xls-p16 pRB EWS-FLI Down Start clus-Unnamed 1
Study: PMC1866394
